microRNA set: AGAGGGG
Species: Mus musculus
Database: miEAA, miRBase Seed family mature

microRNAs (1):
mmu-miR-7058-5p
